Kinase: FES (FES proto-oncogene, tyrosine kinase)
Species: Homo sapiens
Database: KEA3, ARCHS4.coexp library
Content: genes co-expressed with the kinase across public RNA-seq samples

Co-expressed genes (300):
ABTB1, ZYX, CD37, LYZ, TLR4, CFP, ARRB2, HLX, TYK2, FAM78A, CORO7, SH3BP1, TYMP, TSPO, ACAP1, CD300A, GSDMD, RELT, CTDSP1, LRCH4, MPEG1, KCNAB2, MAP3K3, ARHGAP4, TSPAN32,
GRK2, R3HDM4, STAT5B, CYTH4, DOK1, LRRC25, FUT7, LILRA3, PLCB2, GNA15, MAPKAPK3, ZBTB7B, LILRA1, DOCK2, STK10, RHOG, NCF1C, HLA-C, GNAI2, FFAR2, SYK, SELL, WIPF1, MSRB1, LILRB2,
PTPN6, SMAP2, XPO6, RASSF2, RNF166, RGS14, CSK, PSD4, SHKBP1, PROK2, IFITM2, OSCAR, HCLS1, SPI1, NCF1, CEACAM3, DENND3, RGS19, ZNF467, PADI4, MGAT1, CD1D, CPPED1, RPS6KA1, FGR,
ARHGAP27, SH3BP2, MOB3A, HCK, AIF1, ADGRE2, PTK2B, CAT, SIGLEC14, AKNA, LSP1, NLRP12, P2RX1, PPM1F, FCGRT, LCP1, ITGAM, HCG27, CD300LF, AP5B1, LIMD2, ADGRE5, APOBEC3A, FLOT2, IL6R,
RAB37, SIRPB1, MEFV, NCF2, LILRA2, NFAM1, PARP10, EMILIN2, ZDHHC18, PRAM1, GPBAR1, ADCY7, OAZ1, TYROBP, LYL1, TFEB, KCNE3, TCIRG1, GCA, CXCR2, PPP1R18, NOD2, NFE2, SIGLEC7, GLT1D1,
STK40, TALDO1, MYO1G, UNC93B1, CD33, MYO1F, UBA7, SASH3, IL17RA, STAT6, TNFSF13, RAC2, ELF4, ANKRD13D, PRKCD, YPEL3, VASP, PHOSPHO1, CD53, C5AR1, TNFRSF10C, MBOAT7, SIRPB2, LCP2, NADK,
OXER1, S100A9, LST1, SRGN, CSF3R, MXD1, SIPA1, TNFRSF1A, RNF130, MCL1, IRAK3, SLC12A9, TNFRSF1B, DYSF, PLEKHO2, HLA-B, MAN2B1, TLR8, RCSD1, RASGRP4, DOCK8, IRF5, NLRC4, FRAT1, LILRA5,
FCGR3B, ADGRE1, FAM157A, LILRA6, SBNO2, RIPOR2, TAGLN2, PILRA, CLEC12A, FCN1, MFNG, CCR1, SAP25, ADAM8, NCF4, HSH2D, GRN, MMP25, GYPC, CYBA, DPEP2, ABCA7, INPP5D, RASAL3, SIGLEC5,
STXBP2, TXNIP, EFHD2, APOBR, THEMIS2, COTL1, IMPDH1, LILRB3, FPR2, GLIPR2, B3GNT8, MICAL1, PREX1, MYD88, TLR2, BTK, ARHGAP9, VNN2, LAT2, FCER1G, NBEAL2, S1PR4, AOAH, CCDC88B, ARHGEF1,
HK3, OGFR, LAPTM5, PPM1M, ADGRE3, FRAT2, ARPC1B, FMNL1, SIGLEC9, DOK3, RIN3, SUN2, NCF1B, ARHGAP25, PARVG, GRK6, CSF2RB, PLBD1, SELPLG, UNC13D, P2RY13, CLEC7A, ITGB2, PSTPIP1, CD300LB,
RARA, WAS, LTB4R, TBC1D10C, APBB1IP, GMIP, FERMT3, ARHGAP30, HLA-A, ATG16L2, HRH2, FGD3, ARHGAP45, SECTM1, PIK3CD, TBXAS1, CNPY3, BST1, SPN, RXRA, PPP1R9B, RAB44, JAML, HLA-E, RASGRP2,
KLF2, CXCR1, CCR2, EHBP1L1, ARAP1, CARD9, NRROS, TGFB1, FPR1, MYO9B, LFNG, MAP3K11, GPSM3, FLI1, EVI2B, PTAFR, MNDA, ICAM3, CORO1A, LGALS9, ADGRG3, ALOX5, CTSS, ITGAX, LYN
